# EMC complex (GO:0072546)

Organism: Homo sapiens
Source: miEAA, GO Annotations indirect mature

microRNAs (263):
hsa-miR-4288, hsa-miR-2355-5p, hsa-miR-632, hsa-miR-6500-3p, hsa-miR-6771-3p, hsa-miR-1245b-3p, hsa-miR-580-5p, hsa-miR-425-3p, hsa-miR-4534, hsa-miR-1227-3p, hsa-miR-338-3p, hsa-miR-214-5p, hsa-miR-7703, hsa-miR-3666, hsa-miR-1260a, hsa-miR-3934-5p, hsa-miR-891a-3p, hsa-miR-6774-5p, hsa-miR-5692b, hsa-miR-106a-5p, hsa-miR-3187-3p, hsa-miR-4310, hsa-miR-26b-5p, hsa-miR-6852-5p, hsa-miR-24-3p,
hsa-miR-4423-5p, hsa-miR-3675-3p, hsa-miR-3973, hsa-miR-6892-3p, hsa-miR-8485, hsa-miR-532-3p, hsa-miR-548u, hsa-miR-5100, hsa-miR-564, hsa-miR-6501-5p, hsa-miR-5186, hsa-miR-548f-5p, hsa-miR-301b-3p, hsa-miR-1343-3p, hsa-miR-889-5p, hsa-miR-5692a, hsa-miR-4668-3p, hsa-miR-1278, hsa-miR-6884-3p, hsa-miR-4662a-3p, hsa-miR-193b-3p, hsa-miR-4684-5p, hsa-miR-5586-3p, hsa-miR-769-3p, hsa-miR-3681-3p,
hsa-miR-3130-3p, hsa-miR-125b-5p, hsa-miR-519d-3p, hsa-miR-6747-3p, hsa-miR-142-3p, hsa-miR-5011-5p, hsa-miR-323a-5p, hsa-miR-30d-3p, hsa-miR-6807-3p, hsa-miR-6783-3p, hsa-miR-6858-3p, hsa-miR-3190-5p, hsa-miR-508-5p, hsa-miR-1307-3p, hsa-miR-520b-3p, hsa-miR-4778-5p, hsa-miR-766-3p, hsa-miR-661, hsa-miR-4731-5p, hsa-miR-5187-5p, hsa-miR-6761-5p, hsa-miR-557, hsa-miR-7855-5p, hsa-miR-6807-5p, hsa-miR-143-5p,
hsa-miR-4537, hsa-miR-4252, hsa-miR-760, hsa-miR-759, hsa-miR-192-5p, hsa-miR-4295, hsa-miR-4435, hsa-miR-6742-3p, hsa-miR-5589-5p, hsa-miR-5089-5p, hsa-miR-1248, hsa-miR-374a-5p, hsa-miR-302a-3p, hsa-miR-5693, hsa-miR-5088-3p, hsa-miR-186-3p, hsa-miR-361-3p, hsa-miR-3135b, hsa-miR-635, hsa-miR-619-5p, hsa-miR-548s, hsa-miR-6888-3p, hsa-miR-19a-3p, hsa-miR-329-3p, hsa-miR-1976,
hsa-miR-216a-3p, hsa-miR-20b-5p, hsa-miR-1468-3p, hsa-miR-7160-5p, hsa-miR-4701-5p, hsa-miR-7977, hsa-miR-4743-3p, hsa-miR-1972, hsa-miR-4793-3p, hsa-miR-3942-3p, hsa-miR-1277-5p, hsa-miR-512-3p, hsa-miR-4638-5p, hsa-miR-302e, hsa-miR-2276-5p, hsa-miR-1285-3p, hsa-miR-939-3p, hsa-miR-369-3p, hsa-miR-140-3p, hsa-miR-6499-3p, hsa-miR-190a-3p, hsa-miR-6741-3p, hsa-miR-30a-3p, hsa-miR-372-3p, hsa-miR-216b-3p,
hsa-miR-194-3p, hsa-miR-526b-3p, hsa-miR-5698, hsa-miR-612, hsa-miR-346, hsa-miR-8064, hsa-miR-520a-3p, hsa-miR-4755-3p, hsa-miR-8054, hsa-miR-5692c, hsa-miR-454-3p, hsa-miR-362-3p, hsa-miR-3187-5p, hsa-miR-130a-3p, hsa-miR-548g-5p, hsa-miR-3163, hsa-miR-6757-3p, hsa-miR-335-3p, hsa-miR-3614-5p, hsa-miR-6804-3p, hsa-miR-122-5p, hsa-miR-6514-5p, hsa-miR-548x-5p, hsa-miR-185-5p, hsa-miR-3194-5p,
hsa-miR-4432, hsa-miR-302c-3p, hsa-miR-130b-3p, hsa-miR-877-3p, hsa-miR-6746-5p, hsa-miR-1228-3p, hsa-miR-4722-3p, hsa-miR-302d-3p, hsa-miR-374b-5p, hsa-miR-4313, hsa-miR-373-3p, hsa-miR-450b-3p, hsa-miR-483-5p, hsa-miR-545-3p, hsa-miR-4269, hsa-miR-5582-5p, hsa-miR-642a-5p, hsa-miR-654-3p, hsa-miR-548av-5p, hsa-miR-1913, hsa-miR-4530, hsa-miR-504-3p, hsa-miR-6895-5p, hsa-miR-548aw, hsa-miR-130b-5p,
hsa-miR-1260b, hsa-miR-4284, hsa-miR-188-3p, hsa-miR-9-5p, hsa-miR-6727-3p, hsa-miR-16-5p, hsa-miR-6771-5p, hsa-miR-5189-5p, hsa-miR-19b-3p, hsa-miR-520d-3p, hsa-miR-6849-3p, hsa-miR-4710, hsa-miR-4430, hsa-miR-30e-3p, hsa-miR-342-3p, hsa-miR-215-5p, hsa-miR-23a-3p, hsa-miR-646, hsa-miR-130a-5p, hsa-miR-186-5p, hsa-miR-106b-5p, hsa-miR-128-3p, hsa-miR-4673, hsa-miR-3652, hsa-miR-6514-3p,
hsa-miR-6874-5p, hsa-miR-541-5p, hsa-miR-6860, hsa-miR-218-5p, hsa-miR-6506-5p, hsa-miR-548aj-5p, hsa-miR-3926, hsa-miR-375-3p, hsa-miR-590-3p, hsa-miR-7161-5p, hsa-miR-324-3p, hsa-miR-5000-5p, hsa-miR-23b-3p, hsa-miR-377-3p, hsa-miR-17-5p, hsa-miR-1207-3p, hsa-miR-7845-5p, hsa-miR-217-5p, hsa-miR-6728-5p, hsa-miR-507, hsa-miR-4797-5p, hsa-miR-6512-3p, hsa-miR-23c, hsa-miR-7157-5p, hsa-miR-548c-3p,
hsa-miR-4639-3p, hsa-let-7b-5p, hsa-miR-4671-3p, hsa-miR-505-5p, hsa-miR-4738-3p, hsa-miR-302b-3p, hsa-miR-6715b-5p, hsa-miR-6720-5p, hsa-miR-20a-5p, hsa-miR-6778-3p, hsa-miR-4653-3p, hsa-miR-4433a-3p, hsa-miR-211-3p, hsa-miR-6847-3p, hsa-miR-8063, hsa-miR-6811-3p, hsa-miR-484, hsa-miR-520e-3p, hsa-miR-150-5p, hsa-miR-548k, hsa-miR-1224-3p, hsa-miR-6073, hsa-miR-301a-3p, hsa-miR-6794-3p, hsa-miR-4645-5p,
hsa-miR-1295b-3p, hsa-miR-93-5p, hsa-miR-876-3p, hsa-miR-4282, hsa-miR-500a-3p, hsa-miR-410-3p, hsa-miR-3120-5p, hsa-miR-3119, hsa-miR-520c-3p, hsa-miR-8082, hsa-miR-744-3p, hsa-miR-196a-3p, hsa-miR-588
